Sphenoid Wing Meningioma
Homo sapiens, Harmonizome dataset DisGeNET Gene-Disease Associations

Link: https://www.disgenet.org/browser/0/1/0/C1565951
Set type: disease
Association: gene-disease associations curated from genetic association studies
Measurement: genetic association by data aggregation from genome-wide association and other genetic association studies

Genes (14):
- ABCB1 (ATP binding cassette subfamily B member 1)
- AKT1 (AKT serine/threonine kinase 1)
- ALAD (aminolevulinate dehydratase)
- BAP1 (BRCA1 associated deubiquitinase 1)
- CST3 (cystatin C)
- CSTB (cystatin B)
- CTSL (cathepsin L)
- HES1 (hes family bHLH transcription factor 1)
- MLLT10 (MLLT10 histone lysine methyltransferase DOT1L cofactor)
- NF2 (NF2, moesin-ezrin-radixin like (MERLIN) tumor suppressor)
- PGR (progesterone receptor)
- PTEN (phosphatase and tensin homolog)
- SMO (smoothened, frizzled class receptor)
- TBC1D9 (TBC1 domain family member 9)
